GO term: selenocysteine incorporation
Species: Homo sapiens
Database: Gene Ontology annotations
Description: The incorporation of selenocysteine into a peptide; uses a special tRNA that recognizes the UGA codon as selenocysteine, rather than as a termination codon. Selenocysteine is synthesized from serine before its incorporation; it is not a posttranslational modification of peptidyl-cysteine.
Identifier: GO:0001514
Parent terms: is a translational readthrough
Aspect: biological process
Evidence codes: IBA biological aspect of ancestor; IDA direct assay; IEA electronic annotation; IMP mutant phenotype; ISS sequence or structural similarity; NAS non-traceable author statement

Genes annotated directly (8):
- DIO2 (iodothyronine deiodinase 2): involved in, NAS PMID:9837913
- SARS1 (seryl-tRNA synthetase 1): involved in, IMP PMID:34570399
- SECISBP2 (SECIS binding protein 2): involved in, IDA PMID:35709277; IBA; IEA
- TRNAU1AP (tRNA selenocysteine 1 associated protein 1): involved in, ISS; IBA; IEA
- SEPSECS (Sep (O-phosphoserine) tRNA:Sec (selenocysteine) tRNA synthase): involved in, IDA PMID:17142313; ISS; IBA; IEA
- SECISBP2L (SECIS binding protein 2 like): involved in, IEA
- SELENOT (selenoprotein T): involved in, NAS PMID:10567350
- EEFSEC (eukaryotic elongation factor, selenocysteine-tRNA specific): involved in, IDA PMID:27708257; IDA PMID:35709277; IBA; IEA

Complexes and other annotated entities (5):
- HSALNT0009983: involved in, IEA
- HSALNT0261033: involved in, IEA
- HSALNT0407027: involved in, IEA
- long non-coding RNA NONHSAT179851.1: involved in, IEA
- non-protein coding lnc-NOP53-2:1: involved in, IEA
